Gene set: regulation of neurotransmitter secretion (GO:0046928)
Species: Danio rerio
Database: FishEnrichr library GO Biological Process 2018
Set type: genes annotated to a Gene Ontology biological process

Genes (19):
cplx2, cplx2a, cplx3a, cplx3b, cplx4a, cplx4b, cplx4c, LOC563082, mctp1a, mctp1b, mctp2a, mctp2b, rims1b, rims2a, rims2b, rims3, rims4, si:ch211-81a5, trpm7
